Organism: Sus scrofa
Source: Gene Ontology annotations
Aspect: biological process
Evidence codes: IEA electronic annotation

Genes annotated directly (1):
- LRPPRC (leucine rich pentatricopeptide repeat containing): involved in, IEA

Further genes annotated to more specific terms (1):
SLIRP

GO term: negative regulation of mitochondrial RNA catabolic process
Any process that stops, prevents, or reduces the frequency, rate or extent of the chemical reactions and pathways involving catabolism in the mitochondrion of RNA transcribed from the mitochondrial genome.
Identifier: GO:0000961
Parent terms: is a regulation of mitochondrial RNA catabolic process; is a negative regulation of RNA catabolic process
Regulates: negatively regulates mitochondrial RNA catabolic process
Child terms with annotated genes: negative regulation of mitochondrial mRNA catabolic process (2)
